Organism: Homo sapiens
Source: Enrichr library CCLE Proteomics 2020
Set type: proteins with high abundance in a cell line or tissue by mass spectrometry
Resource: https://portals.broadinstitute.org/ccle

Genes (1200):
A2ML1, AAGAB, AARSD1, ABHD14B, ABI3, ABRAXAS2, ACAP1, ACBD6, ACOT1, ACP1, ACTBL2, ACTMAP, ACTR2, ADAT2, ADRM1, ADSS2, AFTPH, AGAP2, AIMP1, AK2, AKAP11, AKAP13, AKIRIN2, AKNA, AKR1C4,
ALKBH5, ALOX5AP, ALX4, ALYREF, AMBP, AMER2, ANKHD1, ANKRA2, ANKRD10, ANKRD28, ANKRD44, ANKRD49, ANKZF1, AP5M1, APOA4, APOC2, APOM, APTX, ARFGAP2, ARHGAP19, ARHGAP24, ARHGAP25, ARHGAP30, ARHGAP45, ARHGDIB,
ARHGEF6, ARL5A, ARMC5, ARPC1B, ARPC3, ARPC4, ARPC5, ARPC5L, ARPP19, ASB13, ATF1, ATF4, ATF7, ATF7IP2, ATG3, ATG5, ATN1, ATP2A1, ATP6V1G1, ATP6V1G2, ATXN2L, AVEN, B3GNT7, BABAM1, BACH2,
BAG1, BAG6, BANK1, BCAS4, BCAT1, BCL10, BCL2, BCL2L11, BCL2L2, BCL7A, BHMT, BICRAL, BID, BIN2, BIN3, BLNK, BLOC1S2, BLOC1S3, BLOC1S4, BLOC1S5, BLOC1S6, BMF, BOP, BORA, BORCS7,
BPNT1, BRAP, BRD9, BRPF1, BTF3, BTF3L4, BTK, C12orf57, C14orf119, C15orf40, C16orf96, C19orf25, C1orf50, C1orf52, C1orf53, C1QBP, C21orf91, C22orf39, C2orf68, C3orf38, C5orf22, C9orf40, C9orf78, C9orf85, CAAP1,
CACYBP, CALM2, CALML3, CAMK1, CAMK1D, CAMK2B, CAMK2D, CAMSAP1, CAPN15, CAPZA1, CARD8, CASC3, CASP10, CASP8, CBFB, CBLB, CBLL1, CCDC12, CCDC150, CCDC174, CCDC25, CCDC28A, CCDC32, CCDC50, CCDC59,
CCDC77, CCDC86, CCDC91, CCM2, CCND3, CCT4, CD19, CD22, CD2BP2, CD37, CD48, CD53, CD70, CD74, CD79A, CD79B, CD84, CDC123, CDC34, CDC37, CDC42, CDK14, CDK9, CDKN1B, CDV3,
CEBPA, CEBPG, CEP250, CEP43, CETN3, CFAP100, CFAP97, CFL1, CHAC2, CHCHD2, CHCHD4, CHCHD5, CHD7, CHEK1, CHGA, CHL1, CHMP4A, CHMP4B, CHMP5, CHTF8, CHURC1, CHURC1-FNTB, CIAO1, CIAO2B, CIAPIN1,
CINP, CIRSR, CKM, CKS2, CLEC2D, CLEC3B, CLNS1A, CLTA, CMPK1, CNBP, CNDP2, CNOT9, CNPY2, CNPY3, COA4, COA6, COL22A1, COL26A1, COMP, COPS8, CORO1A, CORO6, COX5A, COX5B, COX6C,
COXFA4L2, CRACR2A, CREB1, CRLF3, CRTC2, CRTC3, CSK, CSPP1, CWC15, CYB5R4, CYBB, CYRIA, CYTH1, CYTH2, CZIB, DAPP1, DBNL, DCAF7, DCDC1, DCHS1, DCP1A, DCP1B, DCTN6, DDA1, DDI2,
DDT, DDX11, DDX47, DDX51, DENND1C, DENND5A, DENR, DESI1, DGKD, DHFR2, DIS3L, DISP1, DMBT1, DMXL1, DNAAF2, DNAH9, DNAJA1, DNAJA2, DNAJB1, DNAJC12, DNAJC2, DNAJC24, DNAJC7, DNM1L, DOCK2,
DOCK8, DOHH, DOK1, DOK3, DPF2, DPH2, DPP8, DR1, DROSHA, DTNBP1, DUS1L, DYNC2H1, E2F4, EDEM1, EEF1B2, EGLN1, EIF1AY, EIF3I, EIF3J, EIF4B, EIF4E, EIF4EBP1, EIF4H, EIF5A, EIF5B,
EIPR1, ELF1, ELK4, ELMO1, ELN, ELOC, ELOF1, ELP5, EMILIN2, ENOX1, ENPP3, ENTPD1, EP400P1, EPOP, EPS15, ERICH1, ETAA1, ETNK1, ETV5, EVI2A, EVI2B, EVL, EWSR1, EXOSC6, F5,
FABP5, FAIM, FAM107B, FAM111B, FAM204A, FAM221A, FAM222B, FAM53B, FAM53C, FAU, FBRSL1, FBXO30, FBXO5, FCER2, FCGR2B, FCRLA, FGA, FGD4, FGL1, FHIT, FKBP3, FKBPL, FLCN, FNBP1, FOSB,
FOXM1, FOXO1, FOXO3, FOXP4, FRG1, FSTL5, FTSJ1, FUBP1, G3BP1, GART, GAS7, GATA1, GATD1, GATD3, GC, GCG, GEMIN6, GEMIN7, GEMIN8, GEN1, GFAP, GFRA2, GGA1, GGA3, GGACT,
GIGYF1, GIGYF2, GIMAP4, GINS2, GLCCI1, GLRX2, GLRX3, GMFG, GNE, GNL1, GPATCH11, GPATCH2L, GPATCH4, GPBP1, GPBP1L1, GPHN, GPRIN3, GPX1, GPX3, GRAP, GRAP2, GRB2, GRK2, GRK5, GRK6,
GRPEL1, GSKIP, GTF2E2, GTF2H5, GTF3C6, GTSF1, HABP2, HAUS1, HAUS2, HAUS6, HAUS7, HAUS8, HBA1, HBS1L, HCK, HCLS1, HDAC10, HDAC7, HDAC9, HEBP2, HEMK2, HENMT1, HEPHL1, HLA-DMA, HLA-DMB,
HLA-DPB1, HLA-DQA1, HLA-DQB1, HLA-DRA, HLA-DRB1, HLA-DRB3, HLA-DRB4, HLA-E, HMGCS1, HNRNPD, HNRNPF, HNRNPH3, HPRT1, HPS4, HSH2D, HSP90AA4P, HSPA8, HYCC1, ICAM3, ICE1, ID3, IDNK, IER5, IFNAR2, IFNGR1,
IFT22, IGBP1, IGHG1, IGHG3, IGHM, IGLC2, IGLL5, IGSF21, IK, IKBKB, IKBKG, IKZF2, IKZF3, IKZF4, IKZF5, IMPDH1, INIP, INO80E, INPP5D, IP6K1, IPCEF1, IPMK, IRAG2, IRAK4, IRF2,
IRF7, IRF8, IRGQ, ISL2, ITGA4, ITGAL, ITGB2, ITGB7, ITM2C, ITPA, ITPR1, ITSN2, JCHAIN, JMJD1C, JPT1, JPT2, JUND, KCNQ5, KCTD17, KCTD20, KCTD9, KDM4B, KDM4C, KHDC4, KIAA1614,
KIF15, KIT, KIZ, KLF13, KLF16, KLHL14, KMT2D, KNG1, KNL1, KRAS, KTI12, LAIR1, LAPTM5, LARP4, LARP4B, LAT2, LDB3, LDLRAP1, LENG1, LEPROT, LGALS9, LGALS9C, LIAT1, LIMD1, LIPE,
LPIN1, LPL, LPXN, LRCH4, LRFN1, LRRC25, LRRC32, LRRC8D, LSM1, LSM4, LSM5, LSM7, LSP1, LYN, LYPLA1, LYPLA2, LYRM2, LYSMD2, M6PR, MACIR, MAML2, MAML3, MAN2B1, MAP4K1, MAPK10,
MAPKAP1, MARF1, MASP1, MASTL, MBD2, MBLAC1, MBNL1, MBNL3, MBP, MCFD2, MCM10, MCMBP, MDM4, MED10, MED15, MED19, MED25, MED29, MED30, MED8, MEF2C, MEF2D, MEMO1, METAP2, METRNL,
METTL13, MFHAS1, MGAT3, MID1IP1, MIER2, MIER3, MIIP, MIS18BP1, MITF, MKNK2, MLF2, MLLT10, MLST8, MMACHC, MMP11, MMRN2, MNAT1, MND1, MOB3A, MPC2, MPEG1, MPHOSPH6, MPLKIP, MRM3, MRPL30,
MRPL50, MRPS12, MRPS18C, MRPS25, MRPS26, MRPS31, MRPS34, MS4A1, MSRA, MT-ATP6, MT-ND4, MTFR2, MTMR12, MTMR14, MTPN, MTRR, MVB12A, MYC, MYCBP, MYG1, MYH9, MYL12A, MYL6, MZB1, MZT1,
NAA10, NACA, NAF1, NAPG, NARF, NAT9, NCF1B, NCF4, NCKAP1L, NCKAP5L, NCOA3, NCOA7, NDE1, NDUFA2, NDUFAF2, NDUFS4, NECAP1, NECAP2, NEDD8-MDP1, NEIL1, NFATC1, NFATC3, NFATC4, NFKB1, NFKBIB,
NFKBIE, NFX1, NFYA, NHEJ1, NHP2, NIBAN3, NLGN1, NLRP1, NOAZFP, NOB1, NOL12, NOL7, NOP16, NOPCHAP1, NOS3, NPAS2, NPM3, NR2C2AP, NRBF2, NSMCE2, NSMCE3, NSRP1, NSUN2, NSUN5, NSUN6,
NT5C, NT5C3B, NTMT1, NUBP1, NUBP2, NUDCD2, NUFIP1, NUP50, NUS1, NUTF2, OGA, OGFRL1, OGN, OLFM1, OLFM3, OSER1, OSTF1, OTUD1, OTUD6B, OTULIN, OVCA2, OXNAD1, PA2G4, PABIR1, PABPC1L,
PACSIN1, PAFAH1B2, PAG1, PAK2, PAPPA2, PAX2, PAX5, PBLD, PCBP2, PCBP3, PCDH12, PCDHGB7, PCK1, PCNP, PCSK6, PDAP1, PDCD2, PDCD2L, PDCD5, PDCD7, PDIA2, PDLIM1, PDRG1, PDXP, PENK,
PEX5, PFAS, PFDN1, PFDN2, PFDN4, PFDN5, PFDN6, PFKM, PFN1, PGAP4, PGBD3, PGGHG, PHACTR2, PHAX, PHF11, PHF19, PHF23, PHF5A, PHOSPHO1, PHRF1, PHYKPL, PI4KB, PIH1D1, PIK3AP1, PIK3CD,
PIK3CG, PIK3IP1, PIM2, PIN4, PINX1, PIP4K2A, PITPNA, PKIG, PLA2G2D, PLCG2, PLD4, PLEKHF1, PLEKHF2, PLEKHO2, PLPBP, PNPO, POLB, POLE4, POLH, POLR1D, POLR1H, POLR2F, POLR2J, POLR2M, POLR3D,
POLR3G, POLR3H, POLR3K, POU2AF1, POU2F2, PPA1, PPHLN1, PPIE, PPIH, PPP1R18, PPP1R1A, PPP1R35, PPP1R3G, PPP1R8, PPP3R1, PPP3R2, PPP6R1, PQBP1, PRAG1, PRCC, PRDX1, PRG4, PRICKLE2, PRKD2, PRMT2IP,
PRPF18, PRRC2A, PSD3, PSD4, PSMC3, PSMD4, PSMD7, PSMD9, PSME1, PSME3IP1, PSTPIP1, PTGES3, PTPN22, PTPN6, PTPN7, PTPRC, PTPRCAP, PTRH1, PTTG1, PUS7L, PXK, PYM1, QKI, R3HCC1L, R3HDM1,
RAB33A, RAB44, RABEP1, RABEPK, RAC1, RAD51, RAD51B, RAD54L, RALGPS2, RANBP1, RANGRF, RAPGEF1, RAPGEF6, RASA1, RASA3, RASAL3, RASGRP2, RBM33, RBM42, RBM8A, RCHY1, RCSD1, RELA, RELN, RELT,
RESF1, RFX3, RGN, RGS1, RGS10, RGS19, RHOC, RHOG, RHOH, RHOJ, RIMOC1, RIPOR2, RLIG1, RMND5B, RNASE6, RNASET2, RNF10, RNF126, RNF138, RNF146, RNF181, RNF187, RNF220, RNF25, RNF41,
RNF8, RPA3, RPAIN, RPAP2, RPAP3, RPGR, RPL12, RPL18, RPL23, RPL24, RPL30, RPL31, RPL38, RPLP1, RPLP2, RPS12, RPS15, RPS15A, RPS17, RPS19, RPS21, RPS25, RPS27L, RPS28, RPS4Y1,
RPS5, RPS8, RPS9, RRP15, RRP36, RSRC2, RTBDN, RTF2, RUBCN, RUBCNL, RUNX3, RWDD4, S100PBP, SASH3, SBF1, SCAF11, SCNM1, SDHB, SECISBP2, SELL, SEMA4D, SEPTIN6, SERBP1, SESN1, SETBP1,
SETMAR, SF1, SF3A2, SFI1, SGF29, SGTA, SGTB, SH2B2, SH2D3C, SH3GL3, SH3KBP1, SHROOM1, SI, SIK3, SIRAL2, SIT1, SLC15A1, SLC39A8, SLC6A11, SLC7A6OS, SLU7, SLX9, SMAP1, SMAP2, SMCR8,
SMG6, SMIM12, SMN1, SMNDC1, SNAP23, SNAPC4, SNAPIN, SNRNP48, SNRPA1, SNRPC, SNRPD2, SNTB1, SNUPN, SNW1, SNX22, SNX29, SNX29P2, SNX3, SOS2, SOWAHD, SOX5, SP1, SP100, SP140, SPAG7,
SPATA33, SPI1, SPOCK2, SPON2, SPRED1, SPRYD3, SRA1, SRP19, SRRM1, SRSF11, SRSF4, SS18, SSBP4, SST, STAMBPL1, STAP1, STARD4, STIP1, STK4, STRAP, STX7, SUB1, SULT1E1, SUMO2, SVBP,
SWAP70, SWSAP1, SYF2, SYNRG, SYPL1, SZRD1, TAB1, TAB2, TADA3, TAF10, TAF8, TARBP2, TARS1, TATDN2, TATDN3, TBC1D8B, TBCA, TCEA1, TCF3, TCL1A, TCP11L2, TEF, TENT5C, TES, TESK1,
TET1, TEX11, TFAM, TFDP1, TFEB, TFPT, THBS4, THEMIS2, THOC3, THOC7, THYN1, TIFA, TIGAR, TIMM10B, TIPIN, TJAP1, TMA7, TMED8, TMEFF1, TMEM106A, TMEM132B, TMPRSS11E, TNFAIP8, TNFRSF13B, TNFRSF13C,
TNIP1, TNIP2, TNNC2, TOB2, TOPORS, TOX, TOX4, TPD52, TPI1, TPK1, TRAF3IP3, TRAF6, TRAFD1, TRIB1, TRIM46, TRIM47, TRIM65, TRIR, TRMT112, TRNAU1AP, TSC22D2, TSC22D4, TSEN2, TSSC4, TTC1,
TTC33, TTC4, TTC9, TTI2, TTLL4, TUBE1, TUT7, TXNDC17, TYRO3, UBA52, UBALD1, UBAP1, UBAP2, UBAP2L, UBE2B, UBE2C, UBE2D2, UBE2D4, UBE2E1, UBE2G1, UBE2L3, UBE2M, UBE2N, UBE2NL, UBE2R2,
UBL7, UBQLN1, UBXN1, UBXN2A, UBXN2B, UCHL3, UHRF1, UHRF2, UNC45B, URI1, USF1, USF2, USP38, USP5, UTY, VASP, VAV2, VAV3, VBP1, VCP, VCPIP1, VCPKMT, VGLL4, VPS37A, VPS4A,
VPS4B, VPS72, VRK1, VTN, VWDE, WARS1, WAS, WASH2P, WASHC2A, WASHC2C, WBP11, WDCP, WDFY4, WDR53, WDR70, WDR73, WDR74, WIPF1, WNK1, WNT10A, WTAP, WWC3, XPA, XRCC3, YAF2,
YARS1, YDJC, YJU2, YRDC, YY1, ZBTB35, ZBTB48, ZC3H12D, ZC3H15, ZC3H8, ZC3HAV1, ZCCHC2, ZCCHC8, ZDBF2, ZDHHC21, ZEB2, ZFAND1, ZFAND5, ZFAND6, ZFP36L1, ZFP62, ZHX2, ZMAT2, ZMAT3, ZMAT5,
ZMIZ1, ZMYM6, ZNF16, ZNF207, ZNF213, ZNF24, ZNF296, ZNF318, ZNF33A, ZNF384, ZNF410, ZNF511, ZNF526, ZNF552, ZNF706, ZNF76, ZNF787, ZNF8, ZNG1A, ZNG1B, ZNHIT3, ZNRD2, ZNRF2, ZPR1, ZUP1

Gene list: NUDHL1 HAEMATOPOIETIC AND LYMPHOID TISSUE TenPx36
